SOX2 21211035 ChIP-Seq LN229 Gbm
Homo sapiens, Enrichr library ChEA 2022

Study: PMID:21211035
Set type: target genes near binding peaks of a transcription factor in ChIP experiments
Resource: https://maayanlab.cloud/chea3/

Genes (2673):
AADAC, AADAT, AAK1, AATF, ABCA12, ABCA13, ABCB5, ABCB7, ABCB8, ABCC1, ABCC11, ABCC12, ABCC4, ABCC5, ABCC6, ABCG1, ABI2, ABI3BP, ABL1, ABLIM2, ABLIM3, ABTB2, ACAA2, ACBD3, ACBD4,
ACIN1, ACO1, ACO2, ACOT7, ACOXL, ACSL5, ACSL6, ACTL7B, ACTN1, ACTR1A, ACTR1B, ACTRT1, ACVR1C, ACVR2A, ACYP1, ACYP2, ADAM17, ADAM2, ADAM28, ADAM29, ADAMTS15, ADAMTS16, ADAMTS17, ADAMTS19, ADAMTS5,
ADAMTS6, ADAMTS8, ADAMTS9, ADAMTSL1, ADAMTSL3, ADAT1, ADCK1, ADCY2, ADCY3, ADCYAP1, ADD1, ADK, ADORA3, ADPRHL1, ADRA1A, ADRA1B, ADRA1D, ADRA2A, ADRB2, AEBP2, AFF2, AFF3, AFF4, AFMID, AGA,
AGBL4, AGL, AGTR1, AHCYL1, AHNAK, AICDA, AIFM1, AIRE, AJAP1, AK7, AKAP1, AKAP6, AKR1D1, AKR7A2, AKT3, ALAS1, ALB, ALCAM, ALDH1A1, ALDH1B1, ALG10, ALG10B, ALG6, ALK, ALLC,
ALMS1, ALPK3, ALX4, AMOT, AMPD3, AMPH, AMY1B, ANAPC1, ANAPC10, ANAPC4, ANGPT1, ANKDD1A, ANKFN1, ANKFY1, ANKH, ANKMY2, ANKRD44, ANKS1A, ANKS1B, ANKS6, ANTXR1, ANXA1, ANXA10, ANXA8, AOX1,
AP2A1, AP2B1, AP3B1, APBA1, APBA2, APBB1IP, APC, APCDD1L, API5, APIP, APLP2, APOB, APOL3, APP, AQP2, ARC, ARF6, ARFGAP3, ARFGEF1, ARFGEF2, ARFIP1, ARHGAP10, ARHGAP17, ARHGAP19, ARHGAP24,
ARHGAP26, ARHGAP4, ARHGAP5, ARHGAP6, ARHGDIA, ARHGEF1, ARHGEF10L, ARHGEF12, ARID1B, ARID5B, ARL4A, ARL4C, ARL6, ARL6IP6, ARMC9, ARMCX2, ARPC1A, ARRDC3, ARRDC4, ARSJ, ART3, ASAH1, ASB1, ASB17, ASB3,
ASB5, ASB9, ASH1L, ASNS, ASPH, ASTN2, ASXL2, ATF7, ATF7IP, ATG4B, ATG4C, ATG7, ATP10A, ATP11B, ATP12A, ATP1A3, ATP1B1, ATP2B2, ATP2B4, ATP6V1G1, ATP6V1H, ATP7A, ATP8A1, ATP8A2, ATP8B2,
ATP8B4, ATP9A, ATP9B, ATRNL1, ATRX, ATXN10, ATXN7, ATXN7L2, AUH, AUTS2, AVPR1A, AXIN1, AXIN2, AXL, B3GALNT2, B3GALT5, B3GAT1, B3GNT2, B4GALNT1, B4GALT4, B4GALT5, BAGE, BAGE3, BAHD1, BAIAP2L1,
BAMBI, BANK1, BANP, BARHL1, BARHL2, BASP1, BAZ2B, BCAS1, BCAS3, BCAT1, BCHE, BCL11A, BCL2, BCL2L1, BCL2L14, BCOR, BCORL1, BCR, BDKRB2, BEST3, BID, BIRC5, BIRC6, BLK, BLM,
BMP2, BMP2K, BMP7, BMPER, BMPR1B, BNC2, BNIP3, BOC, BOLA3, BOLL, BRCC3, BRD1, BRD10, BRD8, BSND, BTBD3, BTBD9, BTC, BTF3, BTG1, BTG3, BTK, BUD13, C1D, C1GALT1,
C1QL2, C1QTNF3, C1QTNF4, C1QTNF8, CA10, CA13, CA4, CA9, CAB39, CABIN1, CABP1, CACNA1A, CACNA1B, CACNA1C, CACNA1D, CACNA1I, CACNA2D1, CACNA2D3, CACNB2, CACNB4, CACNG3, CACNG4, CACNG7, CADPS2, CALCOCO1,
CALCR, CALCRL, CALD1, CALN1, CAMK1D, CAMK1G, CAMK2B, CAMK2N1, CAMTA1, CAND1, CAP1, CAP2, CAPN1, CAPN10, CAPN13, CAPN5, CAPN9, CAPZB, CARD11, CARM1, CASD1, CASK, CASP10, CAV2, CBLB,
CBLN2, CBLN4, CC2D1B, CCDC102B, CCDC126, CCDC134, CCDC33, CCDC34, CCDC50, CCDC54, CCDC57, CCDC69, CCDC86, CCDC91, CCKAR, CCNB2, CCND1, CCNG1, CCNH, CCNL1, CCR3, CCR4, CCT8, CD109, CD180,
CD226, CD27, CD28, CD2AP, CD44, CD46, CD47, CD48, CD5, CD53, CD6, CD82, CD83, CD8A, CDC20, CDC26, CDC27, CDC42EP4, CDC50A, CDC50B, CDC5L, CDC73, CDCA7L, CDH10, CDH11,
CDH12, CDH13, CDH15, CDH18, CDH19, CDH2, CDH22, CDH23, CDH4, CDH5, CDH6, CDH7, CDH8, CDH9, CDK2, CDK5RAP2, CDK8, CDKAL1, CDKN2B, CDO1, CDRT4, CDYL, CDYL2, CEACAM4, CEBPD,
CENPM, CENPO, CEP164, CEP170, CEP250, CEP72, CERK, CETN3, CFL1, CHAT, CHCHD3, CHCHD7, CHD1, CHD2, CHD4, CHD5, CHD9, CHEK2, CHFR, CHGB, CHI3L1, CHKA, CHL1, CHM, CHN2,
CHODL, CHORDC1, CHRDL2, CHRM2, CHRM3, CHST11, CHST5, CIB2, CIITA, CITED2, CKM, CLASP1, CLASP2, CLDN12, CLDN19, CLDN8, CLIC5, CLINT1, CLMN, CLPB, CLSTN2, CLYBL, CMIP, CMTM2, CMTM6,
CMYA5, CNDP2, CNIH3, CNKSR2, CNNM2, CNOT6L, CNTN2, CNTN3, CNTN4, CNTN5, CNTN6, CNTNAP2, CNTNAP5, COBL, COBLL1, COG2, COL11A1, COL11A2, COL12A1, COL14A1, COL15A1, COL19A1, COL1A2, COL20A1, COL22A1,
COL25A1, COL27A1, COL2A1, COL4A1, COL4A3, COL4A5, COL4A6, COL5A1, COLEC10, COMMD10, COPB1, COPS7A, COPS8, COPZ1, CORIN, CORO2B, CORO6, CORO7, COX10, COXFA4, COXFA4L2, CPA4, CPEB2, CPLX2, CPM,
CPNE4, CPNE8, CPSF6, CPT1C, CPXCR1, CPXM2, CPZ, CRB2, CREB3L2, CREB5, CREBBP, CRHR2, CRIM1, CRISPLD2, CRTC1, CRTC3, CRY1, CRYAA, CRYBA4, CRYBB3, CRYL1, CSDC2, CSF3R, CSMD1, CSMD2,
CSMD3, CSNK1D, CSNK1G3, CSRP1, CST9L, CTAGE1, CTBP2, CTCF, CTDSPL, CTH, CTNNA1, CTNNA2, CTNNA3, CTNND2, CTSZ, CUL2, CX3CL1, CX3CR1, CXADR, CXCR4, CXXC4, CYB561D2, CYB5A, CYB5R3, CYCS,
CYLC2, CYLD, CYP24A1, CYP26B1, CYP26C1, CYP2J2, CYP2S1, CYP8B1, CYYR1, DAAM1, DAB1, DACH2, DACT3, DAD1, DAG1, DAP, DAPK1, DAZL, DCC, DCD, DCDC2, DCHS2, DCN, DCP1A, DCST2,
DCT, DCTD, DCX, DDIT4L, DDX19A, DDX31, DECR1, DEFB114, DEFB115, DENND1A, DENND3, DENND4A, DENND4C, DEPDC1B, DEPDC5, DES, DGKB, DGKD, DHCR7, DHFR, DHX15, DHX35, DIAPH3, DIP2C, DISC1,
DKC1, DKK2, DLC1, DLG1, DLG2, DLG5, DLGAP1, DLGAP2, DLGAP4, DLST, DMBX1, DMC1, DMD, DMRTA1, DMRTB1, DMTF1, DNAH7, DNAH9, DNAJA1, DNAJB6, DNAJC13, DNAJC3, DNAJC6, DNM3, DNMT3A,
DOCK1, DOCK10, DOCK2, DOCK4, DOCK5, DOCK7, DOCK9, DOHH, DOK5, DOT1L, DPEP1, DPF3, DPP10, DPP6, DPPA5, DPYD, DPYS, DPYSL5, DRC8, DRD1, DSC1, DSCAM, DSCAML1, DSG4, DTNA,
DTNB, DTWD2, DUSP1, DUSP18, DUSP22, DUSP26, DUSP5, DUSP9, DYNC1LI2, DYRK2, E2F3, E2F6, E4F1, EARS2, EBF1, EBF3, EBPL, ECE2, ECEL1, EDA, EDAR, EDIL3, EDN2, EDN3, EEFSEC,
EFCAB3, EFEMP1, EFHB, EFHC2, EFHD2, EFNA4, EFNA5, EGFL6, EGFL7, EGFR, EGLN1, EGLN2, EGLN3, EGR3, EGR4, EHD4, EIF2AK4, EIF4G3, EIF5A2, EIF5B, ELAC1, ELAVL2, ELAVL4, ELL2, ELMO1,
ELOVL2, ELOVL6, ELP3, ELP4, EML1, EML5, EMP1, EMX1, EN2, ENAH, ENC1, ENPP1, ENPP6, ENPP7, ENTPD3, ENY2, EOMES, EPAS1, EPB41L1, EPB41L2, EPC2, EPHA3, EPHA4, EPHA7, EPHB1,
EPHB2, EPHB3, EPM2A, EPN3, EPS15, EPS8L2, EPX, ERBB3, ERBB4, ERC1, ERCC4, ERCC5, ERGIC1, ERGIC2, ERGIC3, ESRRG, ESX1, ETNK1, ETS1, ETS2, ETV1, ETV3, ETV5, ETV6, ETV7,
EVC2, EVI5, EXOC4, EXOC7, EXT1, EXTL2, EYA2, F13A1, FABP5, FABP6, FAF1, FAM117A, FAM120A, FAM20A, FAM20C, FAM3B, FAM43A, FAM50B, FAM53B, FAM78B, FAM9B, FANCC, FANCL, FAS, FASLG,
FASTKD2, FAT2, FBL, FBLN1, FBLN2, FBP1, FBXL17, FBXL3, FBXL7, FBXO16, FBXO2, FBXO31, FBXO33, FBXO34, FBXO36, FBXO4, FBXO42, FBXO5, FBXO8, FBXW11, FBXW7, FBXW8, FER, FES, FGD4,
FGD5, FGF1, FGF10, FGF12, FGF13, FGF14, FGF19, FGF20, FGF3, FGF5, FGF9, FGFR2, FHL2, FHOD3, FIGN, FKBP1A, FKBP5, FLI1, FLNB, FLNC, FLRT2, FLT1, FLT4, FMN2, FMNL2,
FMNL3, FMO1, FMR1NB, FNDC3A, FNDC3B, FNIP1, FOLH1, FOXA2, FOXB1, FOXB2, FOXD1, FOXD2, FOXD4L4, FOXJ2, FOXJ3, FOXK2, FOXP1, FOXP2, FPGS, FRG1, FRK, FRMD1, FRMD4A, FRMD5, FRMPD1,
FRRS1, FRY, FSIP1, FSTL3, FSTL4, FSTL5, FTCD, FTMT, FUBP1, FUT8, FXYD6, FYCO1, FYTTD1, FZD1, FZD2, FZD7, FZD8, FZD9, G3BP2, GAB1, GAB2, GAB4, GABARAPL2, GABBR2, GABRG1,
GABRG2, GAD1, GADD45A, GADD45G, GADL1, GAL3ST2, GALNT1, GALNT13, GALNT14, GALNT17, GALNT2, GALNT5, GALNT6, GALR1, GALT, GAN, GAP43, GATA5, GBE1, GC, GCDH, GCOM1, GDF6, GDPD5, GFI1,
GFM2, GFRA2, GGA3, GHITM, GHR, GHRHR, GIPC2, GJB5, GJB7, GLCCI1, GLCE, GLI2, GLI3, GLIPR1L1, GLIS1, GLT6D1, GLT8D2, GLUD2, GM2A, GMEB2, GNA12, GNA13, GNAI1, GNAL, GNAO1,
GNAQ, GNAS, GNB1L, GNG11, GNG12, GNG2, GNLY, GNPDA2, GOLGA1, GOLGA2, GOLGA4, GOLGA5, GOSR2, GOT2, GPAM, GPC1, GPC5, GPC6, GPR12, GPR137B, GPR139, GPR141, GPR149, GPR158, GPR161,
GPR39, GPR85, GPRC5C, GPRIN3, GPSM1, GPT2, GRB2, GREM2, GRHL2, GRHL3, GRIA1, GRIA2, GRID1, GRIK2, GRIK3, GRIN2A, GRK4, GRK5, GRK6, GRM2, GRM3, GRM4, GRM7, GRM8, GSG1L,
GSK3A, GSS, GSTA3, GSTK1, GTF2F2, GTF2H1, GTSE1, GUCA2B, GYPC, GYS2, H6PD, HAS2, HAT1, HCLS1, HDAC4, HDAC9, HDDC2, HDGFL1, HDLBP, HEATR1, HEBP1, HERPUD2, HEY1, HEY2, HGF,
HHAT, HHIP, HINT1, HIPK2, HIPK3, HIVEP1, HIVEP2, HLA-E, HLA-G, HLCS, HLF, HMCN1, HMGCR, HMGN1, HMGN2, HMGN3, HMHB1, HNF4G, HNMT, HOMER2, HOXA1, HOXA10, HP1BP3, HPCAL1, HPN,
HPSE2, HRH1, HRH2, HS2ST1, HS3ST1, HS3ST3A1, HS3ST3B1, HS6ST3, HSBP1, HSD17B2, HSD17B3, HSD3B2, HSDL1, HSF1, HSF2BP, HSPA9, HTR1A, HTR2A, HTR2C, HTR7, HTRA1, HUWE1, HYLS1, ICOS, ID2,
IDE, IFI44, IFNA14, IFRD1, IFT38, IFT56, IGFBP3, IGFBP7, IGFL1, IGSF11, IGSF21, IKZF1, IL12A, IL12B, IL15, IL18RAP, IL1R1, IL1R2, IL1RAP, IL1RAPL2, IL27RA, IL6, IL6R, IMMP2L, IMMT,
IMPA2, INMT, INPP4B, INSC, INSIG1, INSIG2, INTS2, INTS6, INTU, IPMK, IPO11, IPO7, IPO8, IPO9, IPPK, IQCH, IQGAP2, IQGAP3, IQSEC1, IRAK1BP1, IRF2BP2, IRF8, IRS1, IRS2, IRS4,
IRX1, IRX2, IRX4, ISLR2, ISOC1, ISOC2, ISX, ITGB1, ITM2C, ITPK1, ITPR2, ITPR3, ITSN2, IVD, IVNS1ABP, JAG1, JAK1, JAKMIP1, JAZF1, JMJD1C, JMY, JPH1, JUN, KALRN, KATNAL1,
KCNA6, KCNAB1, KCNAB2, KCNB2, KCNC2, KCND2, KCND3, KCNE3, KCNF1, KCNG2, KCNH2, KCNH5, KCNH7, KCNH8, KCNIP1, KCNIP4, KCNJ14, KCNJ2, KCNJ3, KCNJ6, KCNK1, KCNK10, KCNK2, KCNK9, KCNMB2,
KCNMB4, KCNN3, KCNQ1, KCNQ2, KCNQ4, KCNQ5, KCNRG, KCNS3, KCNT2, KCTD16, KCTD2, KCTD7, KCTD8, KEL, KHDRBS2, KHDRBS3, KIAA0319L, KIF13B, KIF1C, KIF5A, KIF9, KIRREL3, KIT, KLB, KLF12,
KLF14, KLF5, KLF9, KLHL1, KLHL26, KLHL3, KLHL8, KLK5, KNDC1, KPNA6, KRABD3, KRAS, KRT24, KRT6B, KRT77, KRT86, KRTAP19-1, KRTAP19-5, KRTAP20-2, KRTAP3-2, KSR1, KSR2, KY, KYNU, L3MBTL4,
LAMA2, LAMB3, LAMB4, LAMC1, LAMC2, LAMC3, LAMP2, LANCL2, LAP3, LARP1, LARP4, LARP7, LBH, LBR, LCE3C, LCE3D, LCN2, LCORL, LCTL, LDB2, LDHC, LDLRAD3, LELP1, LEP, LEPROTL1,
LGALS12, LGMN, LGR6, LHCGR, LHFPL3, LHX1, LHX2, LHX4, LHX5, LIMK2, LIN9, LIPC, LIPE, LMAN1, LMBR1, LMCD1, LMLN, LMO1, LMO3, LMO4, LMOD3, LMX1A, LMX1B, LONP2, LONRF2,
LOXL2, LPGAT1, LPIN1, LPO, LPP, LRBA, LRCH1, LRFN5, LRIG1, LRIG3, LRP12, LRP1B, LRP2, LRP5, LRP8, LRPAP1, LRPPRC, LRRC15, LRRC28, LRRC3, LRRC31, LRRC32, LRRC36, LRRC40, LRRC4C,
LRRC55, LRRC7, LRRCC1, LRRIQ1, LRRK1, LRRN1, LRRTM4, LSAMP, LSM3, LSM6, LTBP1, LTF, LY86, LYPLAL1, MAD1L1, MAF, MAFB, MAGEA1, MAGEA10, MAGEA3, MAGEB6, MAGEC1, MAGEC2, MAGED1, MAGEE1,
MAGEF1, MAGI1, MAGI2, MAL2, MAMDC2, MAML2, MAML3, MAN1A1, MAN1A2, MAN2A1, MAN2A2, MANBAL, MAP1B, MAP2, MAP2K1, MAP2K3, MAP2K7, MAP3K11, MAP3K2, MAP3K3, MAP3K9, MAP4K3, MAP9, MAPK1, MAPK10,
MAPK12, MAPK8IP2, MAPK9, MAPKAP1, MAPKBP1, MAPT, MARCKS, MARK1, MAT2B, MATN1, MBD2, MBD5, MBNL2, MBOAT2, MBP, MCC, MCCC1, MCHR2, MCM3, MCTP1, MCTP2, MDGA1, MDM2, MDN1, ME1,
MED12L, MED25, MED4, MEF2D, MEGF10, MEGF11, MEIS2, MEOX2, MEP1B, MERTK, METTL2A, METTL6, MFAP3, MFHAS1, MFNG, MFSD1, MGAM, MGAT1, MGAT4C, MGAT5, MGAT5B, MGLL, MGRN1, MICAL2, MIER3,
MIPEP, MLLT10, MLLT3, MMD2, MMEL1, MMP13, MMP24, MMRN1, MN1, MND1, MNDA, MOGAT2, MON2, MORC1, MORC2, MORC3, MORC4, MPDZ, MPHOSPH6, MPHOSPH9, MPPED1, MRM1, MRPL22, MRPL38, MRPL39,
MRPL50, MRPS22, MRPS35, MRPS6, MRRF, MS4A10, MSI2, MSN, MSR1, MSX1, MSX2, MT2A, MTAP, MTCH2, MTFMT, MTHFS, MTIF3, MTMR1, MTMR7, MTPN, MTR, MTRR, MUC2, MVK, MXRA5,
MYBBP1A, MYCN, MYEOV, MYF5, MYF6, MYL1, MYLIP, MYLK, MYLK2, MYO10, MYO15A, MYO18B, MYO1D, MYO1E, MYO5A, MYO5C, MYOM1, MYOM2, MYOM3, MYOZ2, MYT1, MYT1L, NAALADL2, NAGA, NAPG,
NARS2, NAT1, NAV2, NAV3, NBEA, NCAM1, NCAM2, NCAPD2, NCAPG2, NCOA2, NCOR1, NCOR2, NCR2, NCSTN, NDFIP1, NDFIP2, NDST3, NDST4, NDUFB1, NDUFB4, NDUFB9, NDUFS4, NDUFS5, NEDD1, NEDD4,
NEDD4L, NEGR1, NEK2, NEK6, NELL1, NEO1, NETO1, NEU4, NEUROD4, NEUROD6, NEUROG3, NEXN, NF1, NFASC, NFATC2, NFE2L3, NFIB, NFU1, NGEF, NHLRC1, NHS, NHSL3, NKD2, NKX6-1, NLGN1,
NLGN4X, NLK, NMBR, NMD3, NME7, NMNAT3, NNT, NOG, NOL10, NOL4, NOS1AP, NOVA1, NOXA1, NOXO1, NPAS3, NPC1L1, NPC2, NPEPL1, NPFFR2, NPHP3, NPHP4, NPLOC4, NPM1, NPPB, NPS,
NPTX1, NPTX2, NPVF, NR2C2, NR2E1, NR2F1, NR2F2, NR3C1, NR3C2, NR4A2, NR5A2, NR6A1, NRAP, NRG1, NRG2, NRG3, NRGN, NRP1, NRP2, NRXN1, NRXN3, NSFL1C, NSMCE2, NSUN3, NSUN4,
NT5C1B, NT5M, NTF3, NTN1, NTNG1, NTRK2, NTRK3, NUBPL, NUDCD3, NUDT12, NUDT3, NUF2, NUP62CL, NUP93, NXF1, NXPH1, NXPH2, OBSCN, OCIAD1, ODF1, OGDH, OGDHL, OGT, OLFM1, OLFM2,
OLFM3, ONECUT1, OPA1, OPCML, OPRD1, OPRK1, OR10A6, OR11H12, OR11H4, OR1C1, OR1E1, OR1J2, OR2B2, OR2L13, OR4C12, OR56A3, OR5AC2, OR5C1, OR5D13, OR5D16, OR5K1, OR5T3, OR6C74, OR7A17, OSBP2,
OSBPL10, OSBPL6, OSBPL7, OSGIN1, OTOF, OTOR, OTOS, OTUB1, OTUD6B, OVOL2, OXGR1, OXR1, P2RX2, P4HB, PACRG, PACS1, PACS2, PADI3, PADI6, PAFAH1B1, PAGE4, PAK3, PALLD, PAM, PAOX,
PAPPA, PAPPA2, PAQR5, PAQR8, PARD3B, PARD6G, PARK7, PARP1, PARP11, PARP12, PARP8, PARVA, PARVG, PASD1, PAX2, PAX3, PAX5, PBX1, PBX3, PCBP3, PCDH10, PCDH15, PCDH18, PCDH7, PCDH9,
PCDHA3, PCDHAC2, PCF11, PCGF3, PCMTD1, PCNT, PCSK2, PCSK5, PCSK6, PCSK9, PDCD1LG2, PDCD6IP, PDCL3, PDE11A, PDE2A, PDE4B, PDE4D, PDE4DIP, PDE7A, PDE8B, PDGFB, PDGFD, PDHA1, PDHA2, PDIA4,
PDK1, PDLIM5, PDXK, PDZD7, PDZRN4, PEBP4, PEG3, PEMT, PEPD, PEX26, PFKFB3, PFKP, PGAP1, PGLYRP4, PGRMC1, PHACTR1, PHACTR3, PHEX, PHF21B, PHF3, PHIP, PHLDA2, PHLDB1, PHOX2A, PHTF2,
PIGL, PIGX, PIK3C3, PIM1, PIP5K1C, PITPNB, PITPNM2, PITX1, PITX2, PKD1L1, PKD1L2, PKD2L2, PKHD1, PKHD1L1, PKIA, PKIG, PKN2, PKP1, PLA2G4A, PLCB1, PLCB4, PLCG2, PLCH1, PLCL1, PLD5,
PLEKHA5, PLEKHB1, PLEKHG4, PLOD2, PLP1, PLS3, PLSCR1, PLSCR2, PLSCR3, PLXDC2, PLXNA1, PLXNA2, PLXNB1, PLXNB3, PMAIP1, PMFBP1, PMPCA, PMS1, PNMA2, PNO1, PNPLA3, PNPLA8, PODN, PODXL, POGK,
POLA1, POLDIP3, POLE, POLE4, POLN, POLR3B, POLR3E, POP5, POSTN, POU2F1, POU2F3, POU3F1, POU3F2, POU3F3, POU3F4, PPARA, PPARGC1A, PPARGC1B, PPCDC, PPIC, PPIL4, PPM1E, PPM1G, PPM1J, PPP1R13B,
PPP1R14A, PPP1R14C, PPP1R14D, PPP1R3D, PPP1R9A, PPP2R5A, PPP4R2, PRCC, PRDM12, PRDM15, PRDM16, PRDM2, PRDM5, PRDM7, PRDM9, PRDX4, PREX1, PRG2, PRIMA1, PRKAG2, PRKCA, PRKCE, PRKCZ, PRKD3, PRKDC,
PRKG1, PRKX, PRMT6, PRMT8, PROKR1, PROM2, PROX1, PRPF38A, PRPS2, PRR11, PRR15, PRR16, PRR5, PRRG1, PRRX2, PRSS1, PRSS12, PSAT1, PSD3, PSMA8, PSMB3, PSMC2, PSMD7, PSMF1, PSTPIP1,
PSTPIP2, PTCH2, PTEN, PTGER4, PTGFRN, PTGIS, PTHLH, PTPDC1, PTPN13, PTPN3, PTPRB, PTPRD, PTPRG, PTPRM, PTPRN2, PTPRO, PTPRS, PTPRT, PTPRU, PTPRZ1, PUS7, PVALB, PXDNL, PXN, PYGM,
PZP, QRICH2, QTMAN, RAB11FIP1, RAB20, RAB21, RAB28, RAB37, RAB38, RAB3C, RAB3IP, RAB4A, RAB5B, RAB6A, RABGAP1, RABGAP1L, RAC1, RAC2, RAD50, RAD52, RAE1, RAF1, RALB, RALGPS1, RALGPS2,
RALY, RAMP3, RANBP17, RANGAP1, RAP2C, RAPSN, RASA1, RASA2, RASA3, RASD2, RASGRF1, RASGRF2, RASGRP3, RASSF3, RASSF4, RAX, RBM12B, RBM18, RBM19, RBM24, RBM26, RBM38, RBMS1, RBMS3, RBPMS,
RC3H1, RCL1, RCN1, RCOR1, RDH16, REEP1, REG3G, RERE, RFC3, RFX1, RFX4, RGS17, RGS18, RGS2, RGS22, RGS3, RGS6, RGS9, RHCG, RHOH, RHOU, RIC3, RIMBP2, RIN2, RIN3,
RINT1, RIOK2, RIPK1, RIPK2, RNASEH1, RNF122, RNF2, RNF24, RNF32, RNF44, RNF6, ROBO1, ROBO2, ROR1, RORA, RORB, RP1, RPH3A, RPH3AL, RPIA, RPL13, RPL3, RPL34, RPL39, RPL7,
RPLP1, RPRM, RPS24, RPS29, RPS6KA3, RPS6KA5, RPS6KC1, RRAGC, RRAS2, RRBP1, RREB1, RRM1, RRS1, RSBN1L, RSF1, RSPO2, RSPO3, RSRC1, RTN4RL2, RTTN, RUNX1, RUNX1T1, RWDD3, RXFP1, RXRA,
RYBP, RYR2, RYR3, S100A10, S100A2, SACM1L, SAFB2, SALL1, SALL3, SALL4, SAMD11, SAMD12, SAXO6, SBF2, SCAMP2, SCARB2, SCEL, SCML2, SCN10A, SCN4A, SCN5A, SCN7A, SCN9A, SCNN1G, SCOC,
SCRG1, SCRN1, SCYL1, SDAD1, SDC3, SDK1, SDK2, SEC14L1, SEC23A, SEC23B, SEC61G, SECTM1, SELENBP1, SEMA3A, SEMA3C, SEMA3D, SEMA3G, SEMA4A, SEMA5A, SEMA6A, SEMA6D, SEMA7A, SENP1, SERP1, SERPINB1,
SERPINB13, SERPINB5, SERPINB7, SERPINB8, SERPINB9, SETBP1, SETD2, SETD4, SEZ6, SF3B4, SFMBT1, SFMBT2, SFRP1, SFTPB, SFXN1, SFXN5, SGCG, SGCZ, SH2B2, SH2B3, SH2D3C, SH3BGRL, SH3BGRL2, SH3BP1, SH3BP5,
SH3GL2, SH3GL3, SH3PXD2A, SH3PXD2B, SH3TC2, SHANK2, SHC1, SHC4, SHH, SHQ1, SI, SIGLEC7, SIL1, SIM2, SIPA1, SIPA1L2, SIRPA, SIRPB1, SIRT5, SKAP2, SLA, SLC10A2, SLC12A4, SLC12A5, SLC12A8,
SLC13A1, SLC13A2, SLC14A2, SLC15A2, SLC15A4, SLC16A1, SLC16A10, SLC16A12, SLC16A7, SLC17A4, SLC19A1, SLC19A2, SLC1A3, SLC1A7, SLC20A2, SLC23A2, SLC24A3, SLC24A4, SLC24A5, SLC25A12, SLC25A13, SLC25A14, SLC25A40, SLC25A46, SLC26A11,
SLC26A3, SLC29A3, SLC2A1, SLC2A13, SLC2A9, SLC30A1, SLC30A10, SLC30A4, SLC30A9, SLC32A1, SLC34A2, SLC35A5, SLC35B3, SLC35F3, SLC37A3, SLC38A1, SLC38A4, SLC39A10, SLC39A11, SLC39A14, SLC3A2, SLC43A1, SLC44A2, SLC44A3, SLC4A1,
SLC4A10, SLC4A3, SLC4A7, SLC5A11, SLC5A6, SLC6A1, SLC6A13, SLC6A14, SLC6A2, SLC7A1, SLC7A11, SLC7A2, SLC7A5, SLC8A1, SLCO2B1, SLCO3A1, SLCO4A1, SLIT3, SLITRK1, SLITRK4, SLITRK6, SLTM, SMAD1, SMAD6, SMARCA1,
SMARCAD1, SMARCD3, SMC5, SMO, SMOC1, SMPD3, SMUG1, SMYD2, SMYD3, SNAP25, SNAPC1, SNCAIP, SNCB, SNRPA1, SNRPN, SNTA1, SNTB1, SNTG2, SNX10, SNX13, SNX14, SNX16, SNX25, SNX4, SNX5,
SNX7, SNX9, SOCS2, SOHLH1, SORBS1, SORBS2, SORCS1, SORCS2, SOSTDC1, SOX11, SOX14, SOX17, SOX21, SOX5, SOX6, SOX9, SP140, SP3, SP4, SP8, SPAG17, SPAG9, SPANXC, SPATA18, SPCS3,
SPECC1L, SPIC, SPIRE2, SPOCD1, SPOCK1, SPRED1, SPRY1, SPRY2, SPRY3, SPRY4, SPTBN1, SPTBN2, SRD5A2, SREBF2, SRFBP1, SRGAP1, SRGAP3, SRI, SRP54, SRP68, SRPK2, SRPRB, SRRM2, SS18L1, SSBP4,
SSH1, SSH2, SSTR4, SSTR5, SSU72, ST3GAL1, ST3GAL4, ST3GAL5, ST3GAL6, ST6GAL2, ST6GALNAC3, ST6GALNAC6, ST7, ST8SIA4, STAB2, STAG1, STAG2, STARD10, STARD13, STARD3, STARD5, STARD6, STARD8, STAT5A, STIM1,
STIM2, STK17B, STK31, STK32B, STK32C, STK39, STK4, STMN2, STMN3, STON2, STRBP, STX12, STX16, STX18, STX2, STXBP1, STXBP5, STXBP6, SUB1, SUCLG2, SUCNR1, SULF2, SUPV3L1, SURF1, SV2C,
SVIL, SYF2, SYK, SYN2, SYNCRIP, SYNE2, SYNPO2, SYNPR, SYT1, SYT10, SYT13, SYT14, SYT4, SYTL3, TAC1, TACC2, TACR3, TACSTD2, TAF1B, TAF4, TAOK3, TARBP1, TAS2R1, TAS2R7, TASP1,
TATDN2, TBC1D1, TBC1D14, TBC1D15, TBC1D16, TBC1D19, TBC1D20, TBC1D22A, TBC1D4, TBC1D8, TBCE, TBL1X, TBL1XR1, TBX15, TBX20, TBX3, TBX4, TBXAS1, TCF15, TCF25, TCF7L1, TDRD1, TDRD7, TEAD1, TEK,
TEX14, TEX15, TFAP2B, TFAP2D, TFAP2E, TFAP4, TFCP2L1, TFE3, TFPI2, TFRC, TG, TGFA, TGFBR2, TGM6, THADA, THAP6, THBS1, THBS3, THRAP3, THRB, TIE1, TIMP2, TIPE3, TIPRL, TJP1,
TK1, TLE1, TLE3, TLE4, TLK1, TLR4, TM4SF4, TM6SF1, TM9SF4, TMC8, TMCC1, TMCC3, TMED9, TMEFF2, TMEM106A, TMEM106B, TMEM108, TMEM117, TMEM121, TMEM126B, TMEM132B, TMEM132E, TMEM163, TMEM168, TMEM18,
TMEM38B, TMEM45A, TMEM98, TMOD1, TMPRSS6, TMPRSS9, TMTC1, TMTC2, TMTC4, TNFAIP3, TNFRSF11B, TNFRSF17, TNFRSF19, TNFRSF8, TNFSF11, TNFSF18, TNKS2, TNN, TNNI1, TNNT3, TNPO3, TNR, TNRC6B, TNRC6C, TNS1,
TNS3, TOB1, TOLLIP, TOP2A, TOP3A, TOP3B, TOX, TP53BP2, TP53I11, TP53TG3, TPCN1, TPD52, TPK1, TPMT, TPSB2, TPSD1, TRADD, TRAF3IP2, TRAF6, TRAM1L1, TRAT1, TRDN, TRERF1, TRHDE, TRIB1,
TRIB2, TRIM11, TRIM15, TRIM2, TRIM23, TRIM24, TRIM36, TRIM58, TRIM61, TRIM62, TRIM63, TRIO, TRIOBP, TRIP12, TRPC4, TRPC4AP, TRPM3, TRPS1, TRPV2, TRPV3, TSEN2, TSGA10, TSHZ1, TSHZ2, TSHZ3,
TSKU, TSN, TSNARE1, TSPAN2, TSPAN3, TSPAN32, TSPAN9, TSPYL5, TST, TTC1, TTC14, TTC21B, TTC23, TTC27, TTC4, TTC8, TTK, TTLL1, TTLL11, TTLL7, TTLL9, TTN, TTYH2, TTYH3, TUB,
TXNDC12, TXNRD1, TYRP1, TYW1, U2AF1, UBAP1, UBB, UBE2E2, UBE2E3, UBE2U, UBE2W, UBE3A, UCK2, UGT2A3, UGT3A1, UGT8, UHMK1, UHRF2, UNC5A, UNC5B, UNC5C, UPF2, UQCRFS1, UROC1, USH1C,
USP10, USP12, USP25, USP37, USP38, USP47, USP49, USP54, USP7, USP8, UTF1, UTP14A, UTP15, VAMP3, VANGL1, VAPA, VAPB, VAV3, VAX2, VCX2, VCX3A, VDR, VEPH1, VEZF1, VGLL3,
VIPR2, VMO1, VPS13B, VPS13C, VPS13D, VPS37A, VPS39, VPS53, VPS8, VRK1, VRK2, VSNL1, VWC2, WAC, WASF2, WBP1, WBP11, WBP4, WDFY3, WDR26, WDR27, WDR31, WDR36, WDR49, WDR70,
WDR72, WFIKKN2, WIF1, WNT4, WNT7A, WNT7B, WRNIP1, WWOX, WWP2, XAB2, XBP1, XCL2, XKR4, XKR5, XPNPEP1, XPO1, XPR1, XRCC2, XRCC4, XRN2, XYLT1, YAF2, YEATS4, YIPF5, YPEL1,
YPEL2, YPEL5, YTHDC2, YTHDF1, YTHDF3, YWHAQ, ZBTB1, ZBTB10, ZBTB20, ZBTB32, ZBTB7C, ZC3H12B, ZC3H15, ZC3H3, ZCCHC14, ZCCHC7, ZCWPW1, ZCWPW2, ZDHHC11, ZDHHC14, ZDHHC15, ZDHHC17, ZDHHC19, ZDHHC2, ZDHHC21,
ZDHHC22, ZDHHC4, ZDHHC8, ZFAND3, ZFP64, ZFPM1, ZFPM2, ZFYVE26, ZHX2, ZHX3, ZIC1, ZIC3, ZIC4, ZIM2, ZMAT4, ZMIZ1, ZMYND11, ZNF14, ZNF142, ZNF184, ZNF217, ZNF23, ZNF24, ZNF254, ZNF326,
ZNF333, ZNF33B, ZNF34, ZNF341, ZNF354A, ZNF354C, ZNF407, ZNF41, ZNF423, ZNF43, ZNF438, ZNF44, ZNF462, ZNF473, ZNF483, ZNF507, ZNF514, ZNF532, ZNF536, ZNF546, ZNF592, ZNF595, ZNF608, ZNF609, ZNF621,
ZNF622, ZNF638, ZNF648, ZNF652, ZNF662, ZNF680, ZNF683, ZNF692, ZNF703, ZNF710, ZNF718, ZNF770, ZNF777, ZNF804A, ZNF804B, ZNFX1, ZNRF2, ZP2, ZP4, ZPBP, ZRANB3, ZWINT, ZXDC
